Organism: Mus musculus
Source: CellMarker 2.0
Tissue: Sciatic nerve
Condition: normal

Marker genes (4):
- Cd3g (CD3 antigen, gamma polypeptide): experiment (PMID 32994417)
- Cd3e (CD3 antigen, epsilon polypeptide): experiment (PMID 30503141)
- Trac (T cell receptor alpha constant): experiment (PMID 30503141)
- Cxcr6 (C-X-C motif chemokine receptor 6): experiment (PMID 30503141)

Cell type: T cell, Sciatic nerve
Cell Ontology: CL:0000084
Papers: Mesenchymal Precursor Cells in Adult Nerves Contribute to Mammalian Tissue Repair and Regeneration. Cell stem cell 2019 (PMID 30503141) | Satellite glial cells promote regenerative growth in sensory neurons. Nature communications 2020 (PMID 32994417)
